Transcription factor: ARNT2 (aryl hydrocarbon receptor nuclear translocator 2)
Species: Homo sapiens
Database: ChEA3 tissue library, upper GI
Content: genes co-expressed with the factor in samples of this tissue

Co-expressed genes (300):
BRIP1, LY6G6D, RP11-520B13.8, SNX18P8, RP11-809N8.5, MTCO2P11, PLSCR5, DPEP1, RP11-42D20.1, TRHDE, RPL10P5, C6orf163, SAP25, RP11-307O1.1, GPR37, TTLL7, CBX3P3, RPL7P60, C17orf107, RPS4XP21, NUFIP1, AC020983.5, RP11-153I24.5, CPN2, CD72,
NPW, STK33P1, AL358852.1, POLR1C, LRRC20, RP11-778D9.4, RHOJ, RWDD3, KANK4, RP11-216N21.2, RP11-296O14.2, RPL10P15, PRDM11, ZNF879, ZNF391, MTHFR, PNN, DNM1P46, CABP4, LHCGR, CH17-248H7.3, ZMYND12, RP11-299L17.1, MAPK10, BMS1P11,
BRIX1, GPR143, EXT1, RBM18, CALHM2, RP11-203I2.2, SP6, AC004980.9, RP11-448G4.2, C11orf68, CCNH, RP11-319C21.1, PDZD9, CH507-152C13.4, METTL15P3, PAPPA, CH17-164J11.1, GLIS1, RP11-77G22.2, COL26A1, VASN, AMER3, RPL31P7, HTR3B, POLR3GL,
RPL7AP15, LCA5, ZNF665, ARGFX, CTD-2375G15.1, SPDYE4, RP11-192C21.1, PAPSS2, TSSK3, SPACDR, EIF5A2P1, FMO3, METTL22, AL356053.1, ANKRD13D, RP5-867C24.1, NOP56P2, ZFRP1, PPP1R12A, CACNA1E, CRB2, CCDC126, CATSPERT, BMS1P9, CTD-2666L21.3,
ARMC2, GPR155, PEX3, RBM39, NGDN, GOLGA8UP, DISP1, GGPS1, ULK2, LIMS2, CTD-2533K21.1, PRH1-PRR4, RP3-522D1.2, THAP5P1, RP11-47G4.1, RBSN, LANCL2, GOLIM4, WDR55, LAMTOR5P1, PCDHB6, RRN3P1, FAM86GP, RP4-728D4.3, NCAPG2,
AC011043.2, AC011841.1, RPL23AP15, PLA2G2A, RPL7AP11, F2, NPHP3, ZNF776, CNNM1, MAP1LC3B2, RP11-532L16.1, OMD, RARB, HDX, SYNE1, DHRS1, RP3-403A15.1, NTN5, ACHE, CRISPLD1, POLR3D, RPS7P15, GOLGA1, MPIG6B, PCDHB10,
ADRB3, TNFRSF19, SMAP2, MALRD1, RP11-51L5.2, GOLGA2P9, ANKRD62, CD248, AC007347.1, IGSF22, SNRPCP13, NPM1P24, AK4P1, CUBN, DMAP1, MORC1, C22orf39, DCAF17, OPN3, ZNF140, AKAP11, STARD5, AC007229.3, HSH2D, MIR1915HG,
MGARP, SAT2, WRAP53, TBCK, SNRPCP3, TMEM39A, KCNF1, MINDY3, TMEM216, RPL27, CNPY3, MYO3B, IGSF5, ATXN7L2, RAB15, POLN, PTPRN2, SPACA7, PSPN, MRPL22, MBLAC2, AIP, PCDHB13, UPB1, SPACA6,
CTD-2547L16.3, GFI1B, MTLN, SPATA21, NDUFA9P1, RP11-809N15.3, KLHL29, AC002310.17, GGA3, MAGEH1, ZNF232, KLF2P2, RPL34, RP11-12M9.3, RP11-29H23.5, BEST1, PI4KB, GRIK1, RDH16, RP11-465N4.2, CTC-550B14.1, SENP6, ABCB7, NUBP2, IRF5P1,
UVSSA, RP11-632C17__A.1, RP11-983G14.3, ZNF76, RPS8P10, EIF5A2, C2orf92, PKD1P6, THTPA, PI4KAP2, UAP1L1, VIRMA, PRKD2, TMC3, RPL23AP55, RP11-401N16.2, SLC4A5, NASP, FFAR4, HOXC6, HSPA12B, CDH10, SOX7, KCNH6, IGHVII-20-3,
PRTFDC1, CDK14, BAD, ZNF585A, SOCS1, FRMD5, HTR2A, SLC10A1, IFT88, AC092933.3, ZDHHC17, BCLAF3, MSI2, CLTRN, ATP10B, RPS4XP11, ROR2, GTF2H2B, ZNF702P, SYTL4, CSNK2A2, SNX2, RP11-1070A24.1, ST7, HARS2,
ERVMER34-1, BTN3A1, POU3F2, UBE3B, SOHLH2, LRRC17, MMUT, SH3TC2, ATP5PF, AC010240.2, CARM1LP, SRRM4, RP11-174O3.3, SPRED3, WSB2, ZNF248, THOC2, GSTT4, ITPRIPL1, FOXO1, RP11-388B24.4, P3H1, HAVCR2, TENT2, NBPF26
